Organism: Mus musculus
Source: miEAA, GO Annotations mature

microRNAs (1):
mmu-miR-431-5p

microRNA set: positive regulation of neuron projection development (GO:0010976)
